# RNASEH1

Organism: Homo sapiens
Source: miEAA, miRTarBase mature

microRNAs (40):
- hsa-miR-302d-3p
- hsa-miR-331-3p
- hsa-miR-520b-3p
- hsa-miR-302c-3p
- hsa-miR-302b-3p
- hsa-miR-519d-3p
- hsa-miR-5590-3p
- hsa-miR-17-5p
- hsa-miR-892b
- hsa-miR-106b-5p
- hsa-miR-580-5p
- hsa-miR-26b-5p
- hsa-miR-20a-5p
- hsa-miR-520f-3p
- hsa-miR-373-3p
- hsa-miR-302a-3p
- hsa-miR-142-5p
- hsa-miR-93-5p
- hsa-miR-520a-3p
- hsa-miR-6747-3p
- hsa-miR-526b-3p
- hsa-miR-106a-5p
- hsa-miR-520e-3p
- hsa-miR-372-3p
- hsa-miR-4480
- hsa-miR-6727-3p
- hsa-miR-193a-3p
- hsa-miR-20b-5p
- hsa-miR-4796-3p
- hsa-miR-484
- hsa-miR-193b-3p
- hsa-miR-186-5p
- hsa-miR-340-5p
- hsa-miR-4722-3p
- hsa-miR-520c-3p
- hsa-miR-548ah-5p
- hsa-miR-3609
- hsa-miR-520d-3p
- hsa-miR-6868-5p
- hsa-miR-302e
